Organism: Homo sapiens
Source: Harmonizome dataset COSMIC Cell Line Gene Mutation Profiles
Set type: cell line
Association: gene-cell line associations by mutation of gene in cell line
Measurement: gene mutation by data aggregation

Genes (406):
ABCA12, ABCB10, ABI3BP, ACACA, ACER1, ACSL3, ADAMTS18, ADAMTSL3, ADCY3, ADGRB1, ADGRB2, ADGRV1, AHR, AIMP1, ALDOB, ALMS1, ANO1, ANO9, AP1G1, APOBR, ARHGAP20, ARHGAP24, ARHGEF1, ARHGEF16, ARHGEF38,
ARHGEF40, ARL4AP1, ARL8B, ATP11A, ATP1A2, ATP6V1B1, ATP8B3, ATXN7, B4GALT2, BAHCC1, BAX, BCKDK, BLTP1, BPIFB6, C6, C8A, CACNA1A, CACNA1H, CACNA1I, CACNG1, CALCR, CAPZA3, CASR, CATSPER3, CATSPER4,
CCDC136, CCDC14, CCDC152, CCNYL2, CCT3, CCZ1, CD200R1L, CD300LG, CD44, CDH23, CDKL5, CELA2A, CEP95, CFAP44, CFAP70, CFDP1, CFTR, CGN, CHCHD6, CHD5, CHIA, CLEC4M, CLK1, CLMN, CNBD1,
CNGA4, COL22A1, COL28A1, COL8A2, CP, CPO, CREBBP, CRNKL1, CRTAP, CSF1R, CSMD1, CTSO, CUBN, CXXC4, CYP11B1, CYP27A1, DCAF6, DCHS2, DDX3Y, DEFB136, DENND6B, DGAT1, DGKI, DIAPH2, DNAH10,
DOCK6, DPPA2, DVL2, DYNC2H1, DYNLT2B, ECE1, ECE2, ECHDC2, EEPD1, EFNA5, EIF4G3, EIF5B, EMID1, EP300, EPB41L3, EPHA1, EPPK1, EXOC1, FAM153B, FAM178B, FAM47C, FANCA, FBN3, FBXL6, FCSK,
FER1L6, FGFBP3, FGFR4, FLG, FLJ34521, FLNC, FRAS1, FSCB, GAB2, GAL3ST4, GALR1, GARS1, GC, GCNT2, GDNF, GDPD3, GNAL, GNAT2, GPR55, GPR83, GPX6, GRID1, GRIN2A, GRM6, GTPBP8,
GUCY2F, H2BC11, H4C16, HAAO, HAND2, HAT1, HAVCR2, HDHD2, HECW1, HERPUD2, HIBADH, HK3, HMGXB4, HRNR, HYAL4, IFT22, IGF2-AS, IL2RA, ITM2C, ITPRID1, JADE2, KCNA1, KCNH6, KCNK9, KIF12,
KIFC2, KLC2, KLHL20, KMT2C, KMT2D, KRT36, KRT37, KRTAP9-3, LDHAL6A, LGMN, LILRB4, LINGO3, LRRC7, LRRCC1, LRRIQ3, LYPLAL1, MADCAM1, MAGI2, MAP4K5, MAST1, MASTL, MELTF, MFSD1, MGAT5B, MGST2,
MLLT10, MLXIP, MMADHC, MMS19, MPP7, MROH2A, MROH2B, MRPL11, MRTO4, MSLNL, MST1, MST1R, MTERF1, MUC12, MUC17, MUC4, MYD88, MYEOV, MYH13, MYH14, MYH9, MYLK, MYO15A, MYO18A, MYOM3,
MYPN, NALCN, NBEAL1, NDOR1, NEBL, NELFE, NFATC2, NIN, NLK, NOC2L, NOL10, NPY4R, NSFL1C, NTPCR, NUP188, OBSCN, OPN3, OR2T6, OR4C16, OR4C46, OR8A1, ORC2, OSBPL10, OSBPL1A, OTUD5,
OTX2, OVGP1, PABPC1, PADI3, PADI4, PAMR1, PAPPA2, PARP12, PARVA, PCDHB3, PCDHGA11, PEX16, PGM1, PIGG, PIK3CD, PKD1, PLCH2, PLD1, PLEC, PLEKHA5, PLEKHB1, PLK1, PLK2, PLPP3, PLRG1,
PLXND1, PMM1, PPP3CC, PREP, PRKDC, PRPF19, PRRC2A, PTX3, RAX2, RBP3, RECK, RET, RHOBTB1, RIN1, RNASEH1, RNF20, RNF5, RO60, RORC, RP1L1, RPL15, RPS13, RTN4RL2, RUNX1T1, SACS,
SAGE1, SAMD1, SCN8A, SCYL1, SEC61A1, SERPINB7, SERPINB9, SGO2, SHISA7, SIPA1L1, SLC18A3, SLC1A5, SLC22A16, SLC25A12, SLC25A21, SLC35H1, SLC44A3, SLC47A2, SLC48A1, SLF1, SLF2, SMAD7, SMARCC1, SMC5, SMCHD1,
SNRNP200, SPEF2, SPEN, SPOCD1, SPTA1, SRCAP, STARD7, STXBP4, STXBP5L, SYT8, TAF1C, TAF6, TANGO6, TAOK2, TBC1D17, TDP1, TECR, TET2, TET3, TEX13A, TEX19, TG, TIAL1, TLX1, TMEM165,
TMEM179B, TMEM182, TMEM229A, TMEM71, TMEM82, TMF1, TNFRSF8, TOGARAM1, TOX, TRAM1, TRAPPC9, TRIM47, TRIM6, TRIM6-TRIM34, TRMT61A, TRPM3, TTC36, TTN, TTYH3, UBE2A, UBE2O, UBE3B, UBN2, UBR3, UBR4,
ULK4, UNC13B, USP19, USP6NL, VPS13A, VPS16, VPS35, VWCE, WNT2B, XIRP2, XPO1, ZBTB17, ZC3H3, ZCCHC9, ZFP69B, ZNF257, ZNF276, ZNF300, ZNF516, ZNF556, ZNF583, ZNF618, ZNF677, ZNF678, ZNF681,
ZNF708, ZNF724, ZNF79, ZNF836, ZNF91, ZSCAN18

Set: UDSCC2
cell line derived from -666 (Catalogue of Somatic Mutations In Cancer)
